Disease: ovarian dysgenesis 8
Species: Homo sapiens
Database: Alliance of Genome Resources disease annotations
Description: A 46 XX gonadal dysgenesis that has material basis in heterozygous mutation in the ESR2 gene on chromosome 14q23.
Identifier: DOID:0080500
Synonyms: ESR2-RELATED CONDITION; ODG8
Parent terms: is a autosomal dominant disease; is a 46 XX gonadal dysgenesis
Evidence codes: IAGP association of genotype and phenotype

Associated genes (1):
- ESR2 (estrogen receptor 2): implicated, IAGP
